# RISC-loading complex

Organism: Homo sapiens
Source: Gene Ontology annotations
Aspect: cellular component
Evidence codes: IBA biological aspect of ancestor; IDA direct assay; IEA electronic annotation; IMP mutant phenotype; IPI physical interaction

A trimeric protein complex required for the formation of a mature RNA-induced silencing complex (RISC). In humans the complex is composed of the endonuclease Dicer (DICER1), TRBP (TARBP2) and the Argonaute protein Ago2 (EIF2C2/AGO2). Within the complex, Dicer and TRBP are required to process precursor miRNAs (pre-miRNAs) to mature miRNAs and then load them onto Ago2. Ago2 bound to the mature miRNA constitutes the minimal RISC and may subsequently dissociate from Dicer and TRBP. This complex has endoribonuclease activity.

Genes annotated directly (8):
- AGO4 (argonaute RISC component 4): part of, IDA PMID:19966796; IEA
- AGO3 (argonaute RISC catalytic component 3): part of, IDA PMID:19966796; IEA
- PRKRA (protein activator of interferon induced protein kinase EIF2AK2): part of, IDA PMID:23661684; IPI PMID:23661684; IBA; IEA
- AGO1 (argonaute RISC component 1): part of, IDA PMID:19966796; IEA
- AGO2 (argonaute RISC catalytic component 2): part of, IDA PMID:15973356; IDA PMID:17531811; IDA PMID:18178619; IDA PMID:19820710; 3 more
- DICER1 (dicer 1, ribonuclease III): part of, IDA PMID:15973356; IDA PMID:16357216; IDA PMID:17531811; IDA PMID:18178619; 5 more
- TARBP2 (TARBP2 subunit of RISC loading complex): part of, IDA PMID:15973356; IDA PMID:16357216; IDA PMID:17531811; IDA PMID:18178619; 5 more
- DHX9 (DExH-box helicase 9): part of, IMP PMID:17531811

Identifier: GO:0070578
Synonyms: microRNA loading complex; miRLC
Parent terms: is a endoribonuclease complex
